Organism: Homo sapiens
Source: Orphanet rare diseases and associated genes

Associated genes (1):
- SLC35C1 (solute carrier family 35 member C1): disease-causing germline mutation(s)

Disease: Leukocyte adhesion deficiency type II
A form of leukocyte adhesion deficiency (LAD) characterized by recurrent bacterial infections, severe growth delay, and severe intellectual deficit.
Identifier: ORPHA:99843
Parent terms: is a Disorder of multiple glycosylation; is a Congenital disorder of glycosylation with epilepsy as a major feature; is a Rare syndromic intellectual disability without multiple congenital anomalies/dysmorphic syndrome; is a Leukocyte adhesion deficiency
